GO term: U2-type catalytic step 1 spliceosome
Species: Mus musculus
Database: Gene Ontology annotations
Description: A spliceosomal complex that is formed by the displacement of the U1 and U4 snRNPs from the precatalytic spliceosome; the U2, U5 and U6 snRNPs remain associated with the mRNA. This complex, sometimes called the activated spliceosome, is the catalytically active form of the spliceosome, and includes many proteins in addition to those found in the U2, and U5 and U6 snRNPs.
Identifier: GO:0071006
Synonyms: major catalytic step 1 spliceosome; U2-type activated spliceosome
Parent terms: is a U2-type spliceosomal complex; is a catalytic step 1 spliceosome
Aspect: cellular component
Evidence codes: IBA biological aspect of ancestor; IEA electronic annotation; ISO sequence orthology; ISS sequence or structural similarity

Genes annotated directly (3):
- Prpf19 (pre-mRNA processing factor 19): part of, IBA; IEA; ISO
- Rbm22 (RNA binding motif protein 22): part of, IBA; IEA; ISO
- Yju2 (YJU2 splicing factor): part of, ISS; IBA; IEA; ISO

Genes annotated directly: part of, IEA; ISO (43):
Snrnp40 Sf3b4 Plrg1 Sf3a1 Xab2 Snrpa1 Bud31 Sf3b3 Dhx38 Sf3a3 Kin Snrpb2 Sf3b6 Ppil4 Crnkl1 Rbmx2 Snrpd2 Snrpd3 Bcas2 Bud13 Cdc40 Magoh Prkrip1 Dhx8 Ppie
Cirsr Slu7 Srrm2 Psme3ip1 Ppil1 Cwc15 Sf3b5 Aqr Syf2 Dhx16 Frg1 Sf3b2 Cactin Ppwd1 Snip1 Phf5a Snrpb Ppil2

Genes annotated directly: part of, ISO (17):
Snrpd1, Cdc5l, Fam32a, Cdc5lrt8, Eif4a3l2, Cdc5lrt9, Snrpe, Eif4a3l1, Snrpf, Sf3a2, Wdr70, Srrm1, Eftud2, Snrpg, Snw1, Cwc22rt3, Sf3b1

Genes annotated directly: part of, ISS; ISO (4):
Cwc22, Eif4a3, Magohb, Rbm8a

Genes annotated directly: part of, ISS; IEA; ISO (5):
- Prpf8 (pre-mRNA processing factor 8)
- Snrnp200 (small nuclear ribonucleoprotein 200 (U5))
- Isy1 (spliceosome associated protein)
- Cwc25 (CWC25 spliceosome-associated protein)
- Casc3 (exon junction complex subunit)
